# Quetiapine

Organism: Homo sapiens
Source: Harmonizome dataset HMDB Metabolites of Enzymes
Set type: metabolite
Association: protein-metabolite associations by manual literature curation
Measurement: association by literature curation

A dibenzothiazepine that has formula C21H25N3O2S. (Chemical Entities of Biological Interest Ontology, CHEBI_8707)

Genes (10):
- ADRA1B (adrenoceptor alpha 1B)
- HTR2A (5-hydroxytryptamine receptor 2A)
- DRD1 (dopamine receptor D1)
- DRD2 (dopamine receptor D2)
- HTR1A (5-hydroxytryptamine receptor 1A)
- HTR2C (5-hydroxytryptamine receptor 2C)
- CYP3A4 (cytochrome P450 family 3 subfamily A member 4)
- CYP2D6 (cytochrome P450 family 2 subfamily D member 6 (gene/pseudogene))
- HRH1 (histamine receptor H1)
- HTR2B (5-hydroxytryptamine receptor 2B)

Link: http://www.hmdb.ca/metabolites/HMDB05021
